Set: Hirsutism
Species: Homo sapiens
Database: Harmonizome dataset CTD Gene-Disease Associations
Description: Abnormally increased hair growth referring to a male pattern of body hair (androgenic hair). (Human Phenotype Ontology, HP_0001007)
Link: http://ctdbase.org/detail.go?type=disease&acc=MESH:D006628
Set type: disease
Association: gene-disease associations by manual literature curation
Measurement: association by literature curation

Genes (27):
POMC, LHB, FSHB, AR, NR3C1, C3, TNF, PKP4, CYP17A1, CYP19A1, GREB1, HSD17B3, IGF1, IGFBP3, APOA1, F5, CYP3A4, ALDH1A1, PLG, SERPINC1, POR, CXCL10, PLEKHB2, NR1I2, CDKN2C,
KCTD3, CCDC50
